Organism: Homo sapiens
Source: Gene Ontology annotations
Aspect: cellular component
Evidence codes: IBA biological aspect of ancestor; ISS sequence or structural similarity; TAS traceable author statement

Genes annotated directly (2):
- BSN (bassoon presynaptic cytomatrix protein): is active in, IBA | located in, TAS PMID:15217342; ISS
- PCLO (piccolo presynaptic cytomatrix protein): is active in, IBA | located in, TAS PMID:15217342

GO term: cytoskeleton of presynaptic active zone
The specialized cytoskeletal matrix of the presynaptic active zone. It has specialized functions in organizing synaptic events such as immobilisation or translocation of synaptic vesicles, and assembling active zone components. It is believed to form a molecular scaffold that organizes neurotransmitter release sites.
Identifier: GO:0048788
Synonyms: active zone cytomatrix; pre-synaptic cytoskeletal matrix assembled at active zones; presynaptic cytomatrix assembled at active zones; presynaptic cytoskeletal matrix; presynaptic cytoskeletal matrix assembled at active zones
Parent terms: is a cortical cytoskeleton; is a presynaptic cytoskeleton; part of presynaptic active zone cytoplasmic component
